Organism: Homo sapiens
Source: Harmonizome dataset COSMIC Cell Line Gene CNV Profiles
Set type: cell line
Association: gene-cell line associations by copy number variation of gene across cell lines
Measurement: copy number variation by microarray

High copy number (150):
LOC440600, CHI3L2, AHCYL1, RBM15, CD53, STRIP1, SLC6A17, CYMP, ADORA3, SLC16A4, DRAM2, CEPT1, DDX20, RAP1A, LAMTOR5-AS1, WDR77, CIMAP3, LOC643355, OVGP1, PGBP, KCNA10, KCNA3, LAMTOR5, ATP5PB, KCNA2,
ALX3, UBL4B, C1orf162, DENND2D, KCND3, CSF1, PROK1, INKA2, KCNC4, LRIF1, PSMA5, GSTM3, TMEM167B, GNAT2, MIR197, AMPD2, PSRC1, GPSM2, GNAI3, MYBPHL, EPS8L3, ATXN7L2, CYB561D1, TAF13, CFAP276,
GSTM5, GSTM4, GSTM2, SORT1, CLCC1, SARS1, CELSR2, AMIGO1, GPR61, SPATA42, AKNAD1, ELAPOR1, WDR47, SYPL2, SCARNA2, CTTNBP2NL, WNT2B, PPM1J, TAFA3, ST7L, RHOC, MIR4256, SNORD15A, RPS3, MOGAT2,
KLHL35, MAP6, SNORD15B, SERPINH1, TPBGL, ARRB1, NEU3, MIR326, GDPD5, SLCO2B1, OR2AT4, XRRA1, PGM2L1, SPCS2, LIPT2, POLD3, KCNE3, GAL, TESMIN, CPT1A, MRPL21, IGHMBP2, MRGPRD, MRGPRF, TPCN2,
MIR548K, FADD, PPFIA1, MYEOV, ANO1, FGF3, CTTN, FGF4, FGF19, CCND1, LTO1, SNORA25, CHIAP2, CHIA, GSTM1, CAPZA1, MOV10, PLEKHA2, TM2D2, HTRA4, KCNU1, ADAM9, CHRDL2, RNF169, MIR4696,
TACC1, ADAM32, RNF5P1, LOC100130964, LSM1, LINC03042, BAG4, ADAM18, STAR, FGFR1, ASH2L, EIF4EBP1, PLPP5, LETM2, NSD3, LOC728024, RAB11FIP1, ZNF703, BRF2, PLPBP, ERLIN2, ADRB3, DDHD2, ADGRA2, GOT1L1

Low copy number (22):
- TENT4B (terminal nucleotidyltransferase 4B)
- ADCY7 (adenylate cyclase 7)
- MIR620 (microRNA 620)
- NOD2 (nucleotide binding oligomerization domain containing 2)
- CYLD (CYLD lysine 63 deubiquitinase)
- NKD1 (NKD inhibitor of Wnt signaling pathway 1)
- SNX20 (sorting nexin 20)
- BRD7 (bromodomain containing 7)
- SNORD112 (small nucleolar RNA, C/D box 112)
- DEFB4A (defensin beta 4A)
- SPAG11A (sperm associated antigen 11A)
- DEFB107B (defensin beta 107B)
- FAM90A7 (family with sequence similarity 90 member A7)
- FAM90A10 (family with sequence similarity 90 member A10)
- DEFB107A (defensin beta 107A)
- DEFB105A (defensin beta 105A)
- ZNF705B (zinc finger protein 705B)
- DEFB106A (defensin beta 106A)
- SPAG11B (sperm associated antigen 11B)
- DEFB104B (defensin beta 104B)
- DEFB4B (defensin beta 4B)
- DEFB103A (defensin beta 103A)

Gene list: CAMA-1
